glomerular visceral epithelial cell differentiation (GO:0072112)
Danio rerio, FishEnrichr library GO Biological Process GeneRIF Predicted zscore

Set type: genes predicted for the term from their co-expression with genes already linked to it

Genes (105):
ahctf1, ajuba, akap12b, anln, arf1, aspm, asz1, aurka, bmp15, buc, ca15b, cad, caprin2, ccnb1, ccnb2, ccne1, cdc25b, cdh1, cdt1, cert1a, chd7, chd8, cnot8, cnp, csad,
ctcf, ctnna1, ctsba, cyp11a1.1, ddx39ab, dnmt1, dtl, dvl2, elavl1a, epcam, esco2, ezh2, fbl, fgfr1a, foxa3, gdf3, gspt1l, hcfc1a, hells, hmmr, ippk, irag2, jmjd6, kif11, lft1,
llgl1, lmo7b, lnx2b, micall2a, micall2b, mid1ip1l, mthfd1b, myh9a, mylipa, nanog, ncapd2, ncaph, ninl, nucleolin, pak4, pard6gb, pip5k1aa, piwil2, plk1, plxnb2a.1, pou5f3, prmt6, prpf8, rab8a, rac1a,
racgap1, rarab, ror2, ruvbl2, ryk, sall4, sass6, slc16a1b, slc16a3b, slc25a25a, smad5, smarca4a, snai1a, snu13b, sox11b, sox19b, ssrp1a, tdgf1, tjp3, tmprss4a, tnpo2a, top2a, tor1, tpcn2, ttk,
uhrf1, urb2, vangl2, wee1, wnt8a
